SPAST
Homo sapiens, miEAA, miRTarBase mature

microRNAs (51):
hsa-miR-6514-3p hsa-miR-7160-5p hsa-miR-1827 hsa-miR-32-3p hsa-miR-7851-3p hsa-miR-132-3p hsa-miR-3689a-3p hsa-miR-335-3p hsa-miR-3929 hsa-miR-627-3p hsa-miR-149-3p hsa-miR-6799-5p hsa-miR-7977 hsa-miR-6883-5p hsa-miR-302f hsa-miR-513c-5p hsa-miR-6780a-5p hsa-miR-6771-5p hsa-miR-6758-3p hsa-miR-6808-5p hsa-miR-3192-5p hsa-miR-5011-5p hsa-miR-1273h-5p hsa-miR-514b-5p hsa-miR-4722-5p
hsa-miR-6884-5p hsa-miR-940 hsa-miR-4728-5p hsa-miR-30b-3p hsa-miR-4649-3p hsa-miR-6785-5p hsa-miR-490-3p hsa-miR-485-5p hsa-miR-5690 hsa-miR-7106-5p hsa-miR-6893-5p hsa-miR-190a-3p hsa-miR-665 hsa-miR-214-5p hsa-miR-1250-3p hsa-miR-4478 hsa-miR-4768-3p hsa-miR-3689c hsa-miR-6811-3p hsa-miR-6779-5p hsa-miR-5687 hsa-miR-6746-5p hsa-miR-3689b-3p hsa-miR-1285-5p hsa-miR-153-5p
hsa-miR-219b-3p
